chromocenter (GO:0010369)
Drosophila melanogaster, FlyEnrichr library GO Cellular Component 2018

Set type: genes annotated to a Gene Ontology cellular component

Genes (23):
ADD1, Atf-2, Dp1, e(y)3, egg, His2Av, Hmr, HP1b, HP4, HP5, HP6, jumu, Lhr, MED26, msl-3, p53, piwi, Rif1, sba, Su(var)205, Su(var)3-7, Su(var)3-9, vig2
